Insensitivity to pain congenital with anhidrosis
Homo sapiens, Enrichr library Rare Diseases AutoRIF ARCHS4 Predictions

Set type: genes associated with a disease
Resource: https://amp.pharm.mssm.edu/geneshot/

Genes (200):
ABL1, AC090094.1, ACO1, ACSL4, ACTN1, ACTN4, ADAM9, AFAP1, AFF4, AHNAK, ANKRD52, ANO6, ANXA5, AP2B1, APLP2, ARCN1, ARFGEF2, ARHGAP35, ARHGEF11, ARHGEF12, ASPH, ATG9A, ATP13A3, ATP2A2, ATP2B4,
ATRN, BAG6, BIVM-ERCC5, BLTP2, BPNT2, C6orf89, CALR, CALU, CANX, CAPN2, CAPNS1, CAV1, CAVIN1, CCND1, CDC42BPB, CDC50A, CERS2, CHPF2, CKAP4, CLIC4, CLPTM1, CLTC, CMTR1, COPA, COPG1,
CRIM1, CTNNA1, DDB1, DHX38, DYNC1H1, EIF4G1, EPAS1, EPG5, ESYT2, EXT1, FAM120A, FAM168B, FKBP9, FLII, FLNA, FLNB, FN1, FNDC3B, FRMD6, FUBP3, FURIN, GALNT10, GALNT2, GALNT5, GANAB,
GBF1, GCN1, GLUD1, GNG12, GNS, GPR107, HDGF, HDLBP, HECTD1, HEG1, HIRA, HUWE1, IGF2R, IL13RA1, IPO7, ISY1-RAB43, ITGB1, KDELR2, KHNYN, KIF13A, KIF1C, KIF5B, KIRREL1, LAMB1, LAMB2,
LAMC1, LAMP1, LASP1, LMNA, LMO7, LRP1, LRRC59, MAP4, MAPKAP1, MAPKAPK2, MFN2, MICAL2, MPRIP, MXRA7, MYH9, MYO1C, MYOF, NCEH1, NDST1, NEK7, NFE2L1, NIBAN2, NOMO1, NOMO2, NOP9,
NOTCH2, NT5E, NUCB1, NUP98, OGDH, OPTN, OSMR, P4HB, PALM2AKAP2, PARVA, PICALM, PKM, PLOD1, POFUT1, POFUT2, PRPF8, PSMD2, PTPN11, PTTG1IP, PVR, RAB11FIP5, RAD23B, RALGAPB, ROCK2, RRBP1,
SDF4, SEC16A, SEC61A1, SETD7, SH3PXD2A, SHC1, SLC12A4, SLC38A2, SLC39A7, SLC4A2, SLK, SMURF1, SNX9, SPTAN1, SPTBN1, STEAP3, STRN, SUPT6H, SURF4, SZRD1, TAOK2, TEAD1, TFRC, TGFBR2, TGOLN2,
TIMP2, TLN1, TM9SF4, TMBIM1, TMEM214, TMEM63B, TNS3, TPD52L2, TPM4, TRAM2, TRAPPC10, TRIO, TRIP12, TXNRD1, UBE3C, UBQLN1, UBR4, UGGT1, UPF1, USP24, WDR1, XPO7, YKT6, ZDHHC5, ZFP91
